Organism: Homo sapiens
Source: DisGeNET, curated associations
Class: Disease or Syndrome

Associated genes (8):
- RBP4 (retinol binding protein 4): score 0.30; ORPHANET; 1 papers
- SHH (sonic hedgehog signaling molecule): score 0.30; ORPHANET; 1 papers
- GDF3 (growth differentiation factor 3): score 0.30; ORPHANET; 1 papers
- ABCB6 (ATP binding cassette subfamily B member 6 (LAN blood group)): score 0.30; ORPHANET; 1 papers
- TENM3 (teneurin transmembrane protein 3): score 0.30; ORPHANET; 1 papers
- STRA6 (signaling receptor and transporter of retinol STRA6): score 0.30; ORPHANET; 1 papers
- VSX2 (visual system homeobox 2): score 0.30; ORPHANET; 1 papers
- GDF6 (growth differentiation factor 6): score 0.30; ORPHANET; 1 papers

Disease: Microphthalmia associated with colobomatous cyst
UMLS: C2931501
